# fusion of virus membrane with host plasma membrane

Organism: Macaca mulatta
Source: Gene Ontology annotations
Aspect: biological process
Evidence codes: IEA electronic annotation; ISS sequence or structural similarity

Fusion of a viral membrane with the host cell membrane during viral entry. Results in release of the virion contents into the cytoplasm.

Genes annotated directly (3):
- GAS6 (growth arrest specific 6): involved in, IEA; ISS
- NECTIN2 (nectin cell adhesion molecule 2): involved in, IEA
- CTSL (cathepsin L): involved in, IEA

Identifier: GO:0019064
Synonyms: viral envelope fusion with host cell membrane; viral envelope fusion with host membrane; viral envelope fusion with host plasma membrane
Parent terms: is a membrane fusion involved in viral entry into host cell; is a membrane fusion
